Gene list: BFTC-905
Species: Homo sapiens
Database: Harmonizome dataset Klijn et al., Nat. Biotechnol., 2015 Cell Line Gene CNV Profiles
Set type: cell line
Association: gene-cell line associations by copy number variation of gene across cell lines
Measurement: copy number variation by microarray

High copy number (1543):
UBXN2B, SDCBP, CYP7A1, OR4P4, OR4C11, FYTTD1, LRCH3, ATP13A3, DRC9, PLOD2, NSMAF, MACF1, RPL35A, FOXE3, SLC5A9, SYCE2, MIR5695, GMNC, SNAR-I, LMLN, KLF1, DNASE2, GCDH, MAST1, FARSA,
ZNF684, RIMKLA, ZMYND12, GUCA2A, GUCA2B, CCDC30, PPCS, FOXJ3, FAM157A, PLSCR1, CALR, RAD23A, FOXD2, FOXD2-AS1, RTBDN, RNASEH2A, PRDX2, SKINT1L, TNFSF10, CYP4Z2P, CYP4A11, CYP4B1, LINC00853, PDZK1IP1, USP14,
THOC1, MIR5684, JUNB, HOOK2, NDFIP1, TTC9C, HNRNPUL2-BSCL2, BSCL2, GNG3, HNRNPUL2, LRRN4CL, ATPAF1, TEX38, PYDC2, EFCAB14-AS1, SCGB1D1, SLC22A6, PLSCR4, SCGB1D2, SCGB2A1, SCGB2A2, RNF11, INCENP, CHRM1, HEATR3,
ZFP69B, ZFP69, EXO5, SMAP2, AKIRIN1, GJA9, MYCBP, NDUFS5, RHBDL2, GJA9-MYCBP, RRAGC, TENT4B, CNEP1R1, TMEM223, TMEM179B, NXF1, TAF6L, ZBTB3, POLR2G, STX5, EFCAB14, ANKRD18DP, GADD45GIP1, ELAVL4, GLYATL2,
GLYAT, DAND5, NFIX, SNORD41, TNPO2, TRIR, LOC648044, FBXW9, DHPS, LYL1, WDR83, WDR83OS, MAN2B1, OSTN, TRMT1, CCDC39, CYP4Z1, CYP4X1, SCMH1, CYP4A22, GHSR, RNU2-1, WDR74, RNU2-2, SNHG1,
SNORD30, SNORD31, SLC3A2, SNORD22, SNORD25, SNORD27, SNORD26, SNORD29, SNORD28, NAALADL2-AS3, LINC00470, BEST2, GET3, WDR49, ZFP91, LPXN, ZFP91-CNTF, CNTF, SART1, SERPINI2, CACNA1A, TSGA10IP, GNB4, CBX3P2, DLGAP1-AS5,
SMCHD1, NDC80, AA06, SLC22A10, EIF1AD, SI, ATAD5, SLC22A8, LGALS12, DLGAP1, CST6, BANF1, CATSPER1, DMRTA2, MYOM1, DNM2, MIR4748, YES1, C19orf38, PPIEL, BMP8A, TIMM29, SMARCA4, CARM1, YIPF2,
PABPC4, SNORA55, OR10Q1, OR10W1, TMED1, MIR199A1, OR1S1, OR1S2, OR9Q2, OR9Q1, PRKCSH, ODAD3, COL9A2, ZMPSTE24, SHCBP1, RTN3, ZFTA, ADAP2, RGL3, C1orf185, GAL3ST3, SUSD6, PHC3, NAALADL2, ITFG1,
RAD54L, LURAP1, POMGNT1, LOC100507521, TSPAN1, NACC1, IER2, STX10, LDLR, EPOR, SWSAP1, RAB3D, TMEM205, CCDC159, PLPPR2, TSPAN16, TEFM, TOX, DNAJA1, SMU1, MYL12B, LOC100289511, SRSF5, SPC24, OR5B2,
OR5B12, C11orf68, DRAP1, SPATA6, OR5B21, PLAAT4, CCDC177, TTC14, METTL4, MIR4789, LAGE3P1, MIR4733, LOC400590, SLITRK3, CAPNS2, CRLF3, PIK3R3, PLAAT5, TMCO2, SLC22A25, BCHE, SLC22A24, ELAVL3, DOCK6, PDCD10,
B4GALT1, MIR638, QTRT1, TMEM97, HEYL, ANGPTL8, KANK2, CMPK1, PLAAT3, PPT1, CAP1, PLAAT2, MFSD2A, OR4A15, RNU5D-1, RNU5F-1, EPS15, CDH8, ZNF791, OR5B17, ZNF490, VPS35, SPACA3, SNORD46, SNORD55,
SNORD38A, KIF2C, BEST4, SNORD38B, RPS8, MYLK3, ORC6, RNF135, GPT2, PLK3, BEND5, FAF1, CDKN2C, DYNLT4, BTBD19, HDIP1, KDM4A, MIR4421, FXR1, NETO2, DNAJC19, PHKB, DPRXP4, LOC646021, NF1,
SLC22A9, GOSR1, ARGFXP2, PLEKHD1, OR5B3, OR4C46, HIVEP3, PTCH2, RHOT1, ZBBX, TRAF4, UROD, HECTD3, KLF17, RPGRIP1L, ERMAP, FAM222B, MAST2, SLC10A1, RLF, ZNF691, EIF2B3, SVBP, P3H1, KDM4A-AS1,
LOC100129924, C1orf50, ENOSF1, MIR423, MIR3184, CLDN19, NT5C1A, LOC100507855, OR4A16, LPCAT2, OR5AR1, OR5M1, OR5AP2, OR5M10, ATL3, CNN1, ECSIT, ELOF1, LOC100506596, DNAJA2, LINC01192, TMED6, ABHD15, SOX2, SOX2-OT,
OR4A5, ZNF653, OR9G4, TMEM98, DPF3, LOC100506358, LRRC37B, SH3GL1P1, SUZ12, CPD, PHF20L1, TMEM71, APOOP5, OR4S2, MFN1, LOC100507353, OR5M11, OR5M8, ACP5, OR5M9, OR5M3, OR8U3, MIR4732, MIR451B, MIR451A,
MIR144, HPCAL4, ERAL1, SF3B2, ZSWIM5, GPBP1L1, KLHL27, TMEM69, NSRP1, YBX1, TERF2, TRIM51HP, KIF24, UBAP1, RNU6-21P, DNAAF11, NUDT21, OGFOD1, OR9G1, OR9G9, TAOK1, CNOT1, TRIT1, SNORA46, CDC42BPB,
SNORA50A, PACS1, SNORD121A, UBAP2, OR7E24, ZNF266, ZNF699, ZNF559, ZNF177, OR7D2, OR7D4, ZNF559-ZNF177, LOC729159, ZNF763, ZNF878, ZNF433, TRIM48, ZNF844, ZNF700, TOE1, MUTYH, MIR4309, ZNF69, HPDL, ANKRD9,
EBNA1BP2, CFAP144, NASP, CCDC17, RPS15AP10, PPIH, TMIGD1, EVI2A, EVI2B, MIR1263, PPIE, BMP8B, OMG, ZNF564, OXCT2, OR8J1, OR8U9, OR8U8, OR8U1, OR8K3, OR8H1, OR8K1, EMILIN2, CLUL1, OR5T3,
OR5T2, OR5T1, JAG2, STIL, AMN, ZNF121, RCOR1, TRAF3, NUDT14, FOSL1, EFCAB5, OR5D13, GPR132, CLBA1, ADSS1, SIVA1, OR5D14, CDCA4, MYCL, IFT20, OR5D18, OR5L1, OR5L2, OR5D16, OR5J2,
OR8K5, OR8J3, OR8H3, ZNF709, ZNF788P, CD248, DCAF4, NUFIP2, AHNAK2, ANKRD18B, MIR4725, MIR365B, CETN1, SMOC1, C17orf75, TESK2, AKR1A1, MMACHC, PRDX1, CCDC163, KLC2, RAB1B, DCAF12, CRYBA1, NFAT5,
CEP170B, PLD4, ZNF627, HNRNPA1P10, ZNF833P, NLK, EXD2, ZNF823, KRT18P55, BRF1, CCDC85B, ZNF426, MIR1538, OR5I1, TRIM51, LOC100507561, OR5W2, OR5AS1, OR5F1, OR8I2, OR7E5P, OR10AG1, OR8H2, BTBD6, MYO1D,
MIR632, LYRM9, CNIH2, ZNF491, ZNF440, ZNF441, ZNF439, BBOF1, ALDH6A1, ZNF563, ZNF799, INF2, SLC39A9, PSMD11, PACS2, TEX22, LOC100507437, MTA1, TEDC1, CRIP1, ZNF442, CRIP2, ZNF560, EDN2, LINC01144,
C14orf180, SPATA31F1, CCL21, GALNT16, RGS6, PAPLN, ZNF443, ERH, YIF1A, TMEM151A, TMEM121, TMEM179, SUGT1P1, VESTAR, LIN52, MIR4523, PXYLP1, AKT1, NUMB, ZBTB42, SPATA31F2P, PSEN1, TNFAIP2, GPR160, SLC8A3,
ZFYVE1, LOC643802, SLC25A36, ZNF207, EXOC3L4, TTC9, SLFNL1-AS1, ACOT4, ANXA2P2, RPPH1, UTP6, PPY2P, PYY2, SSH2, CDK5R1, RBM25, KIAA0586, ACOT6, LOC100506411, MAP3K9, RIN1, LINC00605, FOXO6, UBE2R2, BRMS1,
ACOT2, ACOT1, UTS2B, L3MBTL4, XXYLT1, DIPK2A, OR4C6, HEATR4, B3GNT1, MIR3137, SLC29A2, TIMM9, LDLRAD4, SNORD126, DNAL1, RIOX1, MIMS1, RNMT, RBL2, MIR4526, ADAM21P1, VWF, CCNB1IP1, MIR4719, LOC644669,
SYNJ2BP-COX16, SYNJ2BP, FCHSD2, COX16, SNORA28, LRRC30, ZBTB38, TTC5, TDRD9, PPP1R13B, PPP1R13B-DT, ZFYVE21, ATP5MJ, CMC2, MIR4522, KIF26A, ASPG, MIR203A, MIR203B, OR11G2, XRCC3, OR4K14, KLC1, PTPRM, RD3L,
CNTNAP4, NOS2, CCDC198, CTPS1, SLFNL1, EIF5, SIPA1L1, MIR3976HG, MC5R, RIMS3, ROCK1P1, LOC100507661, CCDC87, NPAS4, CTSF, LAMA1, WSB1, OR4K17, LOC100505504, OR4N5, EPB41L3, MED6, ADAM20, SNORD56B, LOC145474,
PXDNL, ACTN3, LINC00668, MC2R, DACT1, RNASE10, NFYC, KCNQ4, MIR30C1, CYB5B, TMEM200C, NFYC-AS1, MIR30E, CENPN, AKAIN1, OR4K13, SNTB2, GNAL, OR2S2, MIR3976, LDLRAD4-AS1, DPP3, ARHGAP28, OR11H6, OR11H4,
ADAM21, ADAM20P1, MRPL11, BBS1, PELI3, ZDHHC24, OR4L1, SLC35G4, CCS, TRMT61A, CITED4, TOMM20L, CKB, COA8, BAG5, ENTPD5, RNASE9, TBC1D3P5, NAPG, LINC01387, OR4K15, ZNF519, RBM4, RBM14, RBM14-RBM4,
ARID4A, PSMA3, PSMA3-AS1, MIR5190, ZBTB14, LINC00667, LINC00526, RNF38, MAPK15, CCDC166, APCDD1, IQANK1, ANKRD26P1, MARK3, SPTBN2, RBM4B, LINC02878, MIR4317, MIR4664, SACK1H, AFG3L2, CHMP1B, LOC100653084, MAP6D1, LINC00221,
CEP192, NLGN1, SLC35F4, GNE, TOP6BL, PIEZO2, HRCT1, SPAAR, LOC100507464, IMPA2, VAPA, PRELID3A, PRKDC, AGBL4, NRBP2, ZNF707, KLHL6, PARL, PHOX2A, INPPL1, SNTG1, CEP128, SEH1L, YEATS2, CEBPD,
MPPE1, FOLR2, MIR4448, RAB31, ANAPC15, NUMA1, LAMTOR1, FOLR3, MIR3165, LRTOMT, DIO2, LOC646730, ADCY8, TXNDC2, FOLR1, ACTR10, PCMTD1, TUBB6, PC, SCRIB, C18orf61, RCE1, LRFN4, TIGD5, PYCR3,
GFUS, MIR937, PUF60, CLPB, RNF7, ABCC5, RHOD, SYT12, DHX36, EEF1D, TYMS, LOC100507389, GRK7, MCM4, ATP1B3, ARHGEF26, PAQR9, LRRC24, LRRC14, LOC100192426, PCNX1, MIR3156-2, GACAT2, MIR3163, ARHGAP39,
UBE2V2, RECQL4, IL18BP, TMEM44, RASA2, FIBP, GP5, C8orf82, ST3GAL3, DIO2-AS1, LOC100130987, ZNF623, PLEC, POLD4, HTR3D, KLHL24, NUDT7, RAD9A, PPP1CA, ANKRD30B, SLC9A9-AS1, CIDEA, TMEM44-AS1, SPIRE1, ANKRD62,
SDHDP1, LOC100289361, C11orf86, TM4SF19, TM4SF19-DYNLT2B, TYMSOS, MIR661, RAB12, PLSCR2, GPT, PPP1R16A, LOC440981, SLC33A2, APOD, OPLAH, ANKRD20A5P, ABCC5-AS1, OPRK1, CHST2, GPAA1, NAA30, LOC100508227, SPATC1, SLC9A9, BCL6,
ARMH4, LOC100131635, MTCL1, SMPD5, EXOSC4, CYC1, EGFEM1P, PPP1R2, PCOLCE2, HTR3E, SLC51A, PSMG2, ANKRD13D, GRK2, SSH3, SHARPIN, MAF1, CEP76, DYNLT2B, CLCF1, KDM2A, GK5, POTEC, HTR3C, U2SURP,
ZDHHC19, ARAP1, ADGRB1, GRINA, RTP4, B3GNT5, PCYT1A, WDR97, SNAI2, LINC00885, LY6S-AS1, RNF121, TFDP2, PTPN2, CHD9, NMD3, CXADRP3, RTP2, PARP10, TBC1D10C, RPL39L, GPR149, UBXN7, ALKAL1, PPDPFL,
ARAP1-AS2, NAPRT, ZNF20, LSG1, LOC100133315, MOS, FOXH1, MCF2L2, LY6E, TRPC1, SPIDR, PPP4R1, KIFC2, VPS8, ATR, MROH1, ZNF251, LINC00662, ETV5, FAM43A, RPL8, ZNF34, CARNS1, ATG16L2, MIR1208,
HGH1, NDUFV2, PDE2A, RALBP1, ANKRD12, MIR139, PLS1, RB1CC1, ZFTRAF1, ARMH1, DHCR7, ACAP2, ARHGEF26-AS1, LOC100505501, COLEC12, TBCCD1, CRYGS, DNAJB11, MAGEF1, PPM1L, XRN1, B3GALNT1, SPTSSB, STARD10, LRP5,
NADSYN1, GMPS, NPBWR1, C3orf70, LINC00051, LOC100505710, ATP13A3-DT, BOP1, SST, RPS6KB2, P2RY6, P2RY2, LOC100287651, PTPRCAP, PLSCR5, MRPL15, RECK, LOC100507033, LOC220729, TOP1MT, MAP3K13, BDH1, LRATD2, NMRAL2P, LYPLA1,
RAP2B, MIR15B, MIR16-2, TRIM59, SMC4, LOC100129216, LAMP3, DEFB108B, OTOL1, TWSG1, MME, KRTAP5-7, RGS20, LY6E-DT, FAM86C1P, RP1, ZNF705EP, EHHADH-AS1, SMCO1, ZFP41, C3orf80, ST6GAL1, IFT80, GFM1, MROH6,
SCX, LXN, LOC339902, MIR4472-1, LOC100507316, EHHADH, GLI4, RNF168, MIR4692, GSDMD, CLTA, SHANK2-AS3, PLCH1, ZNF517, AHSG, TRA2B, ZNF696, LOC100287837, RUBCN, LOC100129516, KCNAB1-AS1, CORO1B, MIR3664, MIR548AQ, IGF2BP2,
MIR922, LPP, LOC253573, HSF1, FGF12, SLC33A1, LOC100130027, GPR152, CABP4, TMEM134, PCAT1, TCEA1, LOC100129098, LPP-AS2, SNHG33, FLJ42393, IGF2BP2-AS1, FETUB, MISO1, GPIHBP1, HRG, MIR3919, NRROS, TMEM41A, ADCYAP1,
IL12A, TONSL, CYP4F35P, MIR1302-7, DLGAP1-AS3, SHOX2, DLGAP1-AS2, DLGAP1-AS1, LIPH, RHPN1-AS1, CDK2AP2, AIP, PITPNM1, LOC100129596, KRTAP5-11, SENP2, SOX17, GSTP1, LPIN2, LINC00293, RNU105C, RHPN1, TGS1, C11orf24, VPS28,
LOC727896, CLDN11, HES1, SLC39A4, MCCC1, DGAT1, IQCJ, TBX10, TFRC, RSRC1, ACY3, TMEM68, TGIF1, FBXO45, BBS2, LOC100505592, KRTAP5-8, KRTAP5-9, KPNA4, KRTAP5-10, MIR4797, SCRT1, GYG2P1, WDR53, LY6H,
ZC3H3, CHKA, MLF1, LINC01208, JRK, TCIRG1, ARC, LINC01014, LOC647323, DPPA2P3, LOC100505902, TBL1XR1, SCARNA7, NDUFV1, KMT5B, MYL12A, FNDC3B, ZFHX4, LOC100128164, SEC62, CATSPERQ, MIR1234, CPSF1, FBXL6, LOC100507537,
CCNL1, DENND3, CABP2, MIR939, SLC52A2, ADCK5, ALDH3B2, SETD6, SDHAP1, LINC02877, MAFA, TIPARP-AS1, FLJ46066, LINC00578, ARL14, MIR28, CYP11B2, ZFHX4-AS1, MIR4691, NDUFS8, ALDH3B1, DOC2GP, NUDT8, ADIPOQ, ADIPOQ-AS1,
ZNF7, DLG1, SAMD7, MB21D2, MIR569, CCAT1, SLC66A1LP, FAM110B, SHANK2, LOC100505609, LINC00886, PA2G4P4, UNC93B1, HSPA4L, PLK4, MFSD8, TIPARP, SLC25A31, CFAP57, SLC7A14, MELTF, SKIL, LRRIQ4, ATP13A5, LRRC31,
SSR3, SLC2A2, SNORA81, SNORA4, RFC4, SNORA63, MIR1248, EIF4A2, SNORD2, KNG1, DCUN1D1, VEPH1, KCNMB2, MELTF-AS1, INTU, ABHD18, NUDT2, ASIC2, CPT1A, DLG1-AS1, MIR5705, CEP19, MIR1205, PTX3, PAK2,
MGC2889, PLAAT1, PRKCI, SLC45A4, LRRC34, TNIK, HSD17B13, ATP13A4, MYNN, TPRG1, PIK3CA, KLHL8, COMMD5, RNU6-42P, PIGZ, PIGX, CFAP299, PEX2, PVT1, ZMAT3, TRAPPC9, TERC, ACTRT3, DSPP, SLURP1,
LINC00989, ZNF639, THEM6, KCNMB3, NCBP2AS2, ATP11B, NAA11, GK2, USP13, PSCA, NDUFB5, TPRG1-AS2, NIP7, ZNF250, OPA1-AS1, OPA1, LYPD2, AFF1, PLD1, PPP6R3, SMARCAD1, MRPS28, RPL22L1, SORCS3, IGHMBP2,
DMP1, LINC02912, BMP3, C4orf36, LOC100288181, FGF5, MRPL47, LINC01088, NCBP2, LY6K, IL1RAP, HSD17B11, SLC10A6, ACTL6A, MRPL21, SNORA72, SERPINI1, RPL30, FLJ39080, RNU6-46P, MIR1206, CCDC50, MIR2052, PEX5L, LEKR1,
EIF5A2, TMEM212, MIR4452, NUDT9, LYNX1, SENP5, PEX5L-AS2, PTPN13, CYP11B1, GUSBP1, BMP2K, PAQR3, MIR5096, SEC31A, FAM86C2P, ZNF16, UNC13B, THAP9-AS1, PRKG2, LOC100506746, IBSP, GOLIM4, LY6D, MEPE, SPARCL1,
LIN54, THAP9, PCAT4, MECOM, MIR1207, ANTXR2, GML, ERICH5, GAL, LOC100131910, TESMIN, HSP90AB3P, PI15, UBE2W, IMPA1, MIR5681A, MIR5681B, SLC10A5, ZFAND1, LRRC77P, ZBTB10, LY96, SUZ12P1, SPP1, ELOC,
TMEM70, PRDM8, CHMP4C, PKD2, P3H2, COPS4, MIR3164, IQCJ-SCHIP1, PLAC8, SPATA16, GDAP1, SHANK2-AS1, CLDN1, RIDA, MRPL1, SNX16, TMEM207, FABP5, MRGPRD, NQO1, MTDH, CTTN, LOC100130301, MIR551B, CLDN16,
MRGPRF, LINC01300, C8orf33, MROH5, ZNF625-ZNF20, COQ2, ILF3, TPCN2, PPFIA1, KCNK9, NUP54, CNOT6L, FABP12, SDAD1, CXCL9, CXCL10, PMP2, FABP9, LINC01094, NAAA, MIR944, HNRNPD, ZNF252P-AS1, STMN2, HNRNPDL,
TP63, ZNF252P, CSN2, ART3, FABP4, TMED10P1, MIR1269A, DUX4L7, DUX4L6, DUX4L5, DUX4L4, DUX4L3, DUX4L2, DUX4L8, DUX4L1, GPR20, STATH, CRISPLD1, THAP6, CSN1S1, CXCL11, SULT1B1, CCDC158, PRR27, MIR1204,
LOC441025, HTN3, UBA6, EPHA5-AS1, PTP4A3, SULT1E1, TECPR2, LOC100506253, CHRAC1, SCHIP1, HTN1, CSN1S2AP, CSN1S2BP, EPHA5, MIR548K, MIR548AH, MIR4450, NCEH1, UGT2B4, CASC8, UBA6-DT, GNRHR, BTC, UGT2A1, UGT2A2,
LOC100507388, PARM1, POU5F1B, ECT2, ADGRL3, SYBU, CSN3, FDCSP, ODAM, FADD, STAP1, ENAM, UGT2A3, AGO2, RUFY3, JCHAIN, UTP3, GRSF1, TMPRSS11D, TMPRSS11A, LOC100507391, ANO1, LOC401134, UGT2B10, EBAG9,
AMFR, CENPC, AMTN, DAAM1, DGKG, MUC7, LINC02584, LTO1, LOC286094, AMBN, YTHDC1, FGF3, TG, AREG, MIR548AG1, CCND1, STK3, ANKRD17, OPRPN, SMR3B, SMR3A, CABS1, LOC728040, FGF4, EPGN,
ALB, VPS13B, MIR875, MIR599, LOC100509553, UBR5, AFM, ATOSB, CXCL2, MYEOV, RRM2B, RCHY1, SLA, EREG, COX18, RASSF6, OSR2, AFP, FBXO43, POLR2K, LRRC41, SPAG1, PPBPP2, CXCL3, LOC100134256,
CXCL5, ST3GAL1, LOC100506633, MTHFD2L, PKHD1L1, LOC100129104, FGF19, ANGPT1, UGT2B15, KHDRBS3, NDRG1, RGS22, CCN4, FZD6, COX6C, PPBP, MIR1273A, MYC

Low copy number (89):
GGT1, LRRC75B, CYLC2, B4GALT5, SCOC-AS1, SETD7, MGST2, PTGIS, MAML3, GYPE, FREM3, GUSBP5, RAB33B, LOC100507639, IGLL3P, LOC100652901, SMARCA5, TBC1D9, FAM13A, BCRP3, POM121L10P, INPP4B, SMARCA5-AS1, NOAZFP, USP38,
ELMOD2, MGAT4D, GAB1, MIR3139, IL15, UCP1, RNF150, SCOC, SLC10A7, ELF2, NOCT, C4orf51, TAF1L, ZNF827, LINC01095, MMAA, SMAD1, POU4F2, FHDC1, ARHGAP10, FRMPD1, NR3C2, TTC29, CLGN, LINC00499,
DCLK2, NDUFB6, TMEM215, LOC100505685, LSM6, LOC345051, NAP1L5, FAM13A-AS1, RNU6-33P, PPM1K, HERC5, HERC6, PIGY, PRSS48, NAA15, HHIP-AS1, FHIP1A, DCHS2, GYPA, HHIP, FGA, FGG, RBM46, TIGD4, MYOM2,
KBTBD11, LOC550113, TMPRSS11F, SYT14P1, TMEM154, GPRIN3, GATB, LRAT, RPS3A, SH3D19, PLRG1, TMEM131L, MIR4453, FGB
